Gene set: BL5895 (MAP4K4)
Species: Homo sapiens
Database: Harmonizome dataset NURSA Protein Complexes
Set type: protein complex
Association: protein-protein complex associations by identification of protein in complex recovered using IP-MS
Measurement: protein complex by immuno-precipitation followed by mass spectrometry

Genes (210):
TUBA1C, KPNA2, RPS6, ALPG, EXOSC2, CAPN2, MAP4K4, EEF1B2, EEF1A1, GTF2I, FHL3, TARDBP, HSPA1B, PKM, RPS4Y1, PCBP2, SF3A1, STRN3, TUBB3, DNTTIP1, SETDB1, SHMT2, ACTG1, TOP1, RPS3A,
SNRNP40, STRN4, LMNA, CCT6A, MFAP4, EBNA1BP2, KPNB1, TOP2A, TRIM24, BBX, RPS3, VCAN, GTF3C4, HNRNPM, RARS1, ATF7IP, FNBP4, HNRNPC, TOP2B, H2BC10, LSM12, FLNA, MYH9, MOB4, MINK1,
ISOC1, CSNK2A2, YWHAG, UBQLN4, NUDT5, PRPF8, PGK1, NUCLEOLIN, CCT2, MIDEAS, PFN1, DCD, SYNCRIP, GTF3C3, TUBB, NKAPL, CCT7, GEMIN5, HNRNPU, RAB5B, SMC3, VIM, UBA52, DDX39A, PFKFB2,
DDX17, TPX2, CSNK2A1, ENO1, SNRPA1, HSP90AA1, ANAPC5, TRIM21, UBQLN1, GTF3C2, EXOSC10, RBBP7, RUVBL1, EFTUD2, EIF3C, MORF4L2, HNRNPH1, CCT5, DDB1, ARL14EP, RPS2, PRPF6, PIP, EMSY, ZBTB2,
LGALS1, EEF2, TUBB4B, CPS1, DDX41, RUVBL2, CCAR2, EEF1G, MARS1, RFX3, HSPA5, C4B, CDC23, DFFA, SRRM2, FGFR1OP2, RPL37A, GAPDH, HSPA9, GMDS, DDX5, CRBN, U2AF2, RPL7A, HSPA2,
ACTL6A, USP5, ALDOA, HSPD1, TRIP12, CLTC, PCBP1, EIF4A1, TPR, EXOSC4, CCT8, RBM39, HSP90AB1, DGKK, HSPA1A, STRN, PLEKHH3, TUBB6, RPS8, RPL8, PFKFB3, GATAD2B, ATP5F1B, TKT, SMARCC2,
MDC1, HDAC2, DDX21, NES, ILF3, DMAP1, MATR3, RPL7, TUBA4A, CALM2, NUMA1, DKC1, GCN1, HSD17B10, SSBP3, MAD1L1, ZEB1, TUBA3E, XRCC6, RPS4X, RFC4, XRCC5, RPL13, CALU, HNRNPK,
STRIP1, PPP2CB, SMARCE1, RPL19, CTTNBP2NL, TUBB2A, RAD21, PCMT1, RFC2, PRPF19, TRMT6, FHL2, PRMT2, DLST, EPRS1, HOMEZ, CSNK2B, CDH10, HSD17B4, RPLP0, RIF1, PSMA2, DFFB, MKI67, CDC5L,
HSPB1, RPL14, SNRNP200, EIF2AK1, RAP1A, ALYREF, SNRPB, PUF60, HSPA6, HSPA8
